# tdg

Organism: Homo sapiens
Source: Harmonizome dataset GeneRIF Biological Term Annotations
Set type: biological term
Association: gene-biological term associations from literature-supported statements describing functions of genes
Measurement: association by literature curation

thymine-DNA glycosylase. The protein encoded by this gene belongs to the TDG/mug DNA glycosylase family. Thymine-DNA glycosylase (TDG) removes thymine moieties from G/T mismatches by hydrolyzing the carbon-nitrogen bond between the sugar-phosphate backbone of DNA and the mispaired thymine. With lower activity, this enzyme also removes thymine from C/T and T/T mispairings. TDG can also remove uracil and 5-bromouracil from mispairings with guanine. This enzyme plays a central role in cellular defense against genetic mutation caused by the spontaneous deamination of 5-methylcytosine and cytosine. This gene may have a pseudogene in the p arm of chromosome 12. [provided by RefSeq, Jul 2008] (NCBI Entrez Gene Database, 6996)

Genes (13):
APEX1, CREBBP, CTNNB1, DTL, GADD45A, PCNA, RARA, RNF4, SIRT1, SUMO1, SUMO2, TDG, UBE2I
